Creb1 (cAMP responsive element binding protein 1) (part 4 of 5)
Mus musculus, UniBind robust binding sites

Method: ChIP-seq peaks with a well-placed motif match, within 1000 bases of a transcription start site; from most of the collection's experiments

Genes with a site, most supported first, continued:
Gm48633 Trib2 ENSMUSG00000097580 Slc66a3 Gm49326 Rrm2 ENSMUSG00000113745 Cmpk2 ENSMUSG00000112865 Psma6 Foxa1 Fancm Gm47870 Psma3 Jkamp L3hypdh Sgpp1 Ltbp2 Gm46369 Acyp1 Batf Gm10432 Tc2n Slc25a29 ENSMUSG00000097451
5033406O09Rik Zbtb42 Cdca4 Ighv1-58 ENSMUSG00000106325 ENSMUSG00000113543 Gm8784 Zmynd11 Heatr1 Gpr141 H4c12 Pom121l2 Gm22013 Foxf2 1700018A04Rik ENSMUSG00000098266 Gm6093 Gm47916 ENSMUSG00000100760 ENSMUSG00000114665 ENSMUSG00000114638 Gm47352 Mak ENSMUSG00000085759 Gfod1
Sema4d Zfp346 ENSMUSG00000076246 Zfp935 Uqcrb Ramacl ENSMUSG00000113121 Gm48593 Ube2ql1 Tert Exoc3 ENSMUSG00000086743 Tmem161b A230107N01Rik Edil3 F2r Iqgap2 Gm41030 Fcho2 Naip2 Gm41043 Pik3r1 Rgs7bp Rnf180 Kif2a
Plpp1 Ndufs4 Gm41073 Parp8 Kctd6 Slc4a7 Ube2e2 Dusp13b Rps24 Pde12 ENSMUSG00000096052 Mir7672 ENSMUSG00000114553 Stimate Wdfy4 Gm49029 Bmpr1a Gm17173 Styx ENSMUSG00000115275 ENSMUSG00000115410 Pnp2 Ndrg2 Mir686 Ripk3
Cryl1 Ctsb Sox7 Extl3 Ephx2 Rhobtb2 Gm4240 Gm4606 Gm30246 Pcdh17 Lmo7 Acod1 Uggt2 Gm16835 Farp1 Stk24 Gpr183 Tm9sf2 ENSMUSG00000085615 Ghr Nadk2 ENSMUSG00000115161 Gm9501 ENSMUSG00000115127 Gm45924
Gm22488 ENSMUSG00000097493 Gm37947 4933427E11Rik Jrk Them6 ENSMUSG00000100880 Hgh1 Cpsf1 Vps28 Rbfox2 Cyth4 Card10 Tmem184b Syngr1 8430426J06Rik L3mbtl2 Zc3h7b Tob2 Gm49476 Pmm1 Pheta2 n-R5s41 Sult4a1 ENSMUSG00000116072
ENSMUSG00000093394 Mir6958 Gxylt1 Rapgef3os1 1700031M16Rik Kansl2 Wnt1 Gm49437 ENSMUSG00000116506 ENSMUSG00000116223 Mcrs1 1700120C14Rik Itgb7 Myg1 Adcy9 Carhsp1 Ciita Gm49517 Rimbp3 Zdhhc8 ENSMUSG00000087556 Parl Abcc5 Magef1 Ehhadh
Etv5 St6gal1 Mir28a Cpn2 Fyttd1 Iqcb1 Gsk3b Cd80 Arhgap31 Igsf11 Gm9968 ENSMUSG00000022639 Cblb Tfg Tomm70a 4930453N24Rik Usp25 Mrpl39 Gm10791 Gm32624 Cct8 B130034C11Rik Hunk Urb1 Gm49727
Ifnar1 Cldn14 Lca5l ENSMUSG00000023795 T2 Afdn Gm50433 Gm53023 Pkmyt1 Prss27 Nherf2 Mrps34 Eme2 Chtf18 Rpusd1 Stub1 Pigq Gm17382 Gm50295 Uqcc2 Brpf3 Cdkn1a Gm50244 Glo1 ENSMUSG00000089622
Slc37a1 ENSMUSG00000118295 Brd2 H2-DMb1 C4b Lst1 H2-Q6 Ddr1 2310061I04Rik Gm16279 Spats1 Rsph9 Dlk2 Mir6976 Pex6 Tfeb Nfya Oard1 Pot1b Zfp119a Ubxn6 Hdgfl2 Man2a1 Ralbp1 Ddx11
Zbtb14 Ehd3 Gm31645 C430042M11Rik Epas1 Mcfd2 Zeb1 ENSMUSG00000063087 ENSMUSG00000103138 Abhd3 4930563E18Rik Ttc39c Zfp35 Mocos Cxxc5 ENSMUSG00000118117 Mcc A930012L18Rik ENSMUSG00000086600 Zfp608 Ppargc1b Arhgef37 Bvht Spire1 Cfap53
Gm10524 Pitpnm1 Syt12 Dpp3 Slc29a2 Rin1 Drap1 AI837181 Ccdc85b Rnaseh2c Sipa1 Kcnk7 Slc25a45 Zbtb3 Gm50139 Lrrn4cl ENSMUSG00000114220 Gm50346 Rab3il1 Tmem109 Prpf19 Cemip2 Dock8 Insl6 Uhrf2
Cstf2t Ifit2 Ifit3 Gm38345 Hells Sec31b Lbx1 Gm50196 Pprc1 Fbxl15 Neurl1a Gm19557 Sfr1 Cfap58 Mxi1 Emx2 Emx2os Dennd10 Sephs1 Camk1d Usp6nl ENSMUSG00000118578 Atp5f1c Kin Il15ra
Hacd1 Spag6 Nrarp C8g Fbxw5 Nacc2 Rapgef1 Stxbp1 Lrsam1 Rpl12 Gapvd1 Acvr2a Rif1 Arl5a A430018G15Rik Grb14 Gm13616 Fastkd1 Chrna1os Itga4 Celf1 Ext2 Ldlrad3 Fjx1 A930018P22Rik
Dnajc24 ENSMUSG00000074981 Fibin Aqr Dph6 Gm13972 Cdin1 Gm13977 Fsip1 Mapkbp1 Tmem62 ENSMUSG00000105465 Tubgcp4 Mtln Gm25703 Il1b Snrpb Nop56 Lzts3 Itpa Rassf2 Plcb1 3300002I08Rik Pygb 6820408C15Rik
Zcchc3 Asxl1 2500004C02Rik Ncoa6 Cep250 Sack1d ENSMUSG00000085618 ENSMUSG00000088926 Gm14267 ENSMUSG00000083436 A530013C23Rik Pard6b Nfatc2 Gm14403 Gid8 Ect2 1700125G22Rik Prkci Gnb4 Fxr1 Gm43077 Atp11b Mfsd8 Gm2011 Noct
Ufm1 Supt20 Exosc8 Alg5 Smad9 Gm42608 Pfn2 Igsf10 Gm38186 ENSMUSG00000103502 ENSMUSG00000103641 Schip1 Gm42476 ENSMUSG00000074513 Pear1 Smg5 Mir7011 Arhgef2 Rit1 1500004A13Rik Msto1 Ilf2 Rorc Psmd4 ENSMUSG00000093507
ENSMUSG00000094812 Notch2 Man1a2 Gm42941 Dclre1b Ap4b1 Gm43064 ENSMUSG00000088016 Mov10 Rap1a Csf1 Psrc1 Gm12522 Cfap276 Elapor1 Clcc1 Gpsm2 A530020G20Rik Slc39a8 Gm43724 Gm43445 Ssx2ip ENSMUSG00000106515 Adgrl4 Bpnt2
Trp53inp1 Triqk Pip4p2 Fbxl4 Manea Pm20d2 Rars2 Orc3 Smim8 Pigo Unc13b Ccin ENSMUSG00000080850 Pakap Inip Alad Tnfsf8 Trim32 Hacd4 ENSMUSG00000087659 Cdkn2a Dock7 Atg4c Gm12801 Ak4
Tmem61 Cpt2 Tesk2 Hpdl Tmem53 Armh1 Dph2 Mycl Phactr4 Atp5if1 Gm12999 Rps6ka1 Gm12982 ENSMUSG00000085002 Pink1 ENSMUSG00000098364 Gm52956 Mrto4 Emc1 4930515B02Rik Spen Tmem82 Tmem51 Tmem51os1 ENSMUSG00000078494
Mad2l2 Srm Tardbp Eno1 Mrpl20 9430015G10Rik Noc2l Fam133b Gm43017 Mterf1a Mterf1b Cldn12 Napepld Pus7 Letm1 Mxd4 Klf3 ENSMUSG00000106768 Rasl11b Kdr Gm34648 Cenpc1 ENSMUSG00000106282 Utp3 Cxcl2
Sdad1 Art3 Ptpn13 Lrrc8b Dr1 Crlf2 Pgam5 Grk3 2900026A02Rik Kctd10 Ube3b Mir7028 Gm57857 Cabp1 Gm14508 Srrm4 Gm37028 Oas3 Gm43069 Hectd4 Ppp1cc Mir8115 Gm42907 Gm42651 Ncor2
Scarb1 Dhx37 Sumf2 Crcp Tpst1 Gtf2ird1 Gm42882 ENSMUSG00000106691 Serpine1 Pop7 9130604C24Rik Agfg2 Zfp157 Pdgfa Gm42424 Gna12 Gm42504 Nptx2 Lnx2 Polr1d Katnal1 Glcci1 ENSMUSG00000085264 Mkln1 Mkln1os
Akr1b1 Tbxas1 Parp12 4930599N23Rik Trbv12-1 Rny3 Pdia4 Zfp398 Zfp777 Zfp746 Krabd3 Gm16630 Zfp467 ENSMUSG00000107574 ENSMUSG00000107943 Snx10 Hibadh Fkbp9 ENSMUSG00000088832 Eif2ak3 Gm26628 Rnf181 Retsat Elmod3 Ino80b
Rtkn Gm44012 Spr Cct7 Pradc1 ENSMUSG00000108120 Rab43 Sec61a1 Gm44430 Gm15612 Prickle2 Rpusd3 Vhl Mkrn2os ENSMUSG00000092625 Zfp239 ENSMUSG00000042087 Fbxl14 Gm44260 Gm16557 Gm16556 Clec4a1 Grcc10 Rnu7 Cdca3
Usp5 4930417O13Rik Plekhg6 Cracr2a Tspan9 Pzp2 ENSMUSG00000082691 Atf7ip Gm44140 Smco3 Dera ENSMUSG00000108147 Plekha5 Klhl42 Caprin2 Resf1 Eps8l1 Gm44983 Zfp580 Zfp444 Gm16306 Smim17 Selenow Meis3 Dhx34
Ptgir Sympk Vasp Ercc1 Polr1g Trappc6a Bloc1s3 Apoe Plaur Pinlyp Zfp575 Coq8b Eid2b Pak4 Zfp14 Gm26810 ENSMUSG00000097750 Uba2 1600014C10Rik ENSMUSG00000108783 Gm44646 Kcnc3 ENSMUSG00000109491 Kcna7 Dhdh
Lmtk3 Saal1 Tubgcp5 Gm32633 Tm2d3 Pgpep1l Aen Mesp1 Fes Sec11a Ramac Fzd4 Gm15413 Gab2 Ndufc2 ENSMUSG00000097749 ENSMUSG00000109171 Inppl1 Folr1 Xntrpc Rnf121 Xndc1 Or52k2 Trim30c Cavin3
Gm45667 Rrp8 Ilk Ppfibp2 Eif3f Adm B430319F04Rik Insc Gm45155 Rabep2 Il27 Bola2 Slx1b Tbx6 Zfp553 Fbrs Phkg2 Gm28198 Gm39090 Prss36 Pycard Gm45205 Rusf1 Acadsb Ikzf5
Bub3 Msx3 Sirt3 Psmd13 Ifitm2 Gm45717 Tmem80 Deaf1 Cend1 Slc25a22 Tnni2 Mrpl23 Tnfrsf22 Mrgprf Gm16180 Evi5l Cers4 ENSMUSG00000096957 Cars2 Gm21769 Nek3 Ap3m2 ENSMUSG00000054822 ENSMUSG00000110127 Fnta
Adgra2 Rab11fip1 ENSMUSG00000110178 ENSMUSG00000110015 Gm35021 B430010I23Rik ENSMUSG00000085445 Ankrd37 Gm30931 Hmgb2 Sh3rf1 Ints10 Atp6v1b2 Armc6 Sugp2 Gm45546 Ifi30 ENSMUSG00000110575 Bst2 Zfp882 Zswim4 Nacc1 Prdx2 Thsd8 Gm27168
Lpcat2 ENSMUSG00000109669 Gnao1 Gm30606 Usb1 Zfp319 Setd6 Slc38a7 B3gnt9 Gm45752 Sntb2 St3gal2 Rfwd3 Gcsh Osgin1 Meak7 Gm38379 1700016A09Rik Klhdc4 ENSMUSG00000077421 Zfpm1 Cyba Gm45894 Vps9d1 Zfp276
4732419C18Rik Gm45866 Gm16237 Sipa1l2 Tarbp1 Nrp1 Mir1903 Alkbh8 Casp1 Casp4 ENSMUSG00000111540 Med17 Eif3g Atg4d Dnm2 Smarca4 Spc24 Rpusd4 Sir2l1 Fez1 BC049987 Phldb1 ENSMUSG00000111082 Mir7086 Bud13
Cadm1 Ppp2r1b Fdx1 Dmxl2 Fbxo22 Cimap1c Rpp25 Neo1 Cln6 Map2k5 Spg21 Pclaf Rps27l ENSMUSG00000089450 ENSMUSG00000096559 Gm20649 Gm23609 ENSMUSG00000111335 Senp6 ENSMUSG00000102882 Gm38091 Slc9a9 ENSMUSG00000100522 Pxylp1 Pik3cb
Slco2a1 Acy1 Qrich1 Setd2 Crtap ENSMUSG00000098127 Cmc1 Gm17399 Gm33460 ENSMUSG00000088713 Gm47095 Gm47117 Gm26797 Lars2 Hdac6 Gria3 Zfp280c AW822252 Bcap31 Abcd1 Gab3 Maged1 Nono Cox7b P2ry10b
Zmat1 Rbm41 Acot9 Phka2 Cdkl5 Ofd1 Trappc2 Rab9 Arhgap6 G530011O06Rik Snhg6 Ncoa2 Ly96 Mcm3 Smap1 Gm37909 Ankrd23 Ankrd39 Tbc1d8 ENSMUSG00000097083 Gm16894 Il1rl2 Slc39a10 Mfsd6 Hibch
Asnsd1 Gm28551 Asdurf Gtf3c3 Sf3b1 Rftn2 ENSMUSG00000097649 Fzd7 Eef1b2 Ndufs1 Fzd5 Pikfyve Mreg Rufy4 Zfp142 Bcs1l Wdfy1 Agfg1 ENSMUSG00000093782 Ptma Gm37447 Ngef Neu2 Inpp5d Dgkd
Glrp1 Sh3bp4 Gm28199 Mterf4 Gm28535 Bok Ing5 B230216N24Rik Rnf152 Gm17634 Relch Pign Serpinb2 Gli2 Epb41l5 Ptpn4 Tmem177 Gm37084 Slc45a3 Gm29103 Pik3c2b Gm19461 Arl8a Kif21b Gm15850
Gm28556 Cfh Rgs16 Gm29291 Gm28286 Gm37648 Gm37802 Sec16b Sft2d2 Gm37904 Uhmk1 4930500M09Rik ENSMUSG00000099119 ENSMUSG00000088813 Crp Or10aa1 Or10aa3 Akt3 Gm26801 Adss2 Hnrnpu Smyd3 Sccpdh H3f3a H3f3aos
Pycr2 Gm36961 ENSMUSG00000088562 Cenpf Gm37074 Gm37168 Gm10516 Lamb3 Gm37650 Gm16897 Zc3h12d Gm48614 Stxbp5 Fuca2 Hebp2 Perp ENSMUSG00000111447 Tbpl1 LOC139637970 Gm15271 L3mbtl3 Tpd52l1 Mical1 Ccdc162 ENSMUSG00000111293
Cd24a Qrsl1 Rtn4ip1 Prdm1 Gm47580 Hsf2 4930467K11Rik Lims1 Sgpl1 Ppa1 Ccar1 Pbld1 Sirt1 Ctnna3 Ank3 Snrpd3 Gucd1 Chchd10 Ftcd Cfap410 Pfkl Dazap1 Rps15 Zfp873 AU041133
Fhl4 Tmem263 Abtb3 Gm15990 Pah Chpt1 Nr1h4 Fgd6 Vezt Gm49628 Mrpl42 Gm47718 Gm33543 Eea1 Gm34297 Poc1b Galnt4 Gm48768 Gm34574 ENSMUSG00000112082 Gm34983 Gm15663 Ppp1r12a Gm36283 E2f7
Kcnc2 Tspan8 ENSMUSG00000112796 Helb Wif1 Gm35865 Gm47839 ENSMUSG00000092593 Gli1 Gm23819 Shmt2 Snord59a Gdf11 Mtfp1 Castor1 Nf2 Gm22123 Gm24000 Gm11998 Egfr Meis1 Cep68 Lgalsl Gm12037 ENSMUSG00000093168
Tmem17 ENSMUSG00000088010 Ahsa2 1700030C12Rik Gm47279 ENSMUSG00000086439 Gpr75 Chac2 Mpg Stk10 Npm1 Ranbp17 Spdl1 ENSMUSG00000064577 Slit3 Slu7 Mrnip Mir6919 Zfp354a Pdlim4 Mfap3 Fam114a2 Gm12258 H2bc27 Or2b11
Mir6921 Srebf1 Gm12265 ENSMUSG00000081578 Sack1g Prpsap2 Zfp287 Fbxw10 Aloxe3 Fgf11 Tmem95 Mir6924 Phf23 Asgr1 Clec10a Slc16a11 Rnasek Alox12 Gltpd2 Slc25a11 Rnf167 Mir6925 Rpain Nup88 Mybbp1a
P2rx1 Gm28180 Hic1 Gm12336 Blmh Abhd15 Taok1 Slc46a1 Rnf135 ENSMUSG00000109297 Gm17268 ENSMUSG00000083161 Slfnlnc Ccl5 Tada2a Gm11478 Smg8 Tspoap1 Mks1 Tom1l1 Mrpl27 Eme1 ENSMUSG00000089404 Ppp1r9b Itga3
Dlx4 Abi3 Gngt2 Hoxb9 Hoxb7 Gm11537 Cisd3 B230217C12Rik Stard3 1700003D09Rik Erbb2 Zpbp2 Nr1d1 Cnp Cavin1 Cntnap1 Ccr10 Tmem106a ENSMUSG00000065820 Mpp3 Mrc2 Nol11 Helz ENSMUSG00000059706 Gm11696
Abca6 Slc39a11 Rpl38 Kif19a Armc7 Gga3 Mrps7 Caskin2 Llgl2 Foxj1 Rhbdf2 Mxra7 Afmid Tk1 Tha1 Engase Sgsh Slc26a11 Notum Kif3c Fkbp1b ENSMUSG00000113283 Gm36495 Hpcal1 1700030C10Rik
ENSMUSG00000069755 3110053B16Rik Asap2 Sox11 Cbll1 Etv1 Nova1 Dnaaf2 Sos2 Cdkl1 Dact1 Six4 Gm11042 ENSMUSG00000113031 Plekhh1 Gm47767 Map3k9 ENSMUSG00000113303 Acot5 Acot6 Isca2 Npc2 Zc2hc1c Cep128 Flrt2
Zc3h14 1700064M15Rik Efcab11 Ppp4r4 Ccdc85c Hhipl1 Evl Slc25a47 B830012L14Rik Wdr20 Mok 4921507G05Rik Mir3073a Mir3073b Tedc1 Dync2i1 Akr1c14 Dip2c Yae1d1 Gm48778 Pgbd1 ENSMUSG00000085788 H4c11 Prss16 Gm11292
H2ac10 ENSMUSG00000105109 Aldh5a1 ENSMUSG00000086448 Eci2 Gm47348 Gm26877 Gm48325 Gm36346 Gm26651 Auh Msx2 Nsd1 Pfn3 Pdlim7 Ddx46 Zfp808 Gm3604 ENSMUSG00000095876 ENSMUSG00000096098 Ptch1 Fastkd3 Mtrr ENSMUSG00000113909 Slc12a7
Sdha Ccdc127 Arsk Skic3 Nr2f1os Tmem167 Xrcc4 Serinc5 Tbca ENSMUSG00000114425 Gm35215 Ptcd2 Mrps27 Mccc2 Cenph Cwc27 Srek1ip1 Mir1904 Gapt Ankrd55 Fst Gm47040 Isl1 Emb Gm17509
Gm48300 Fhit ENSMUSG00000089785 Thoc7 Gm48163 Lrmda ENSMUSG00000098609 Eaf1 Mettl6 Tmem273 Gm17110 Cdkn3 Samd4 Dlgap5 Rnase4 Ang Haus4 Acin1 Gm26440 Gm20430 Ebpl Ptk2b Dpysl2 Gm5464 ENSMUSG00000098365
Ebf2 ENSMUSG00000114316 Lrrc63 Cpb2 Scel Ednrb Abcc4 ENSMUSG00000115652 Prlr Rai14 4930556M19Rik Npr3 Gm5144 Basp1 Sema5a Snhg18 Cpq 9430069I07Rik Rpl30 ENSMUSG00000115685 Gm49282 Gm41300 Gm49097 Angpt1 ENSMUSG00000097805
Gm49257 Sntb1 Has2os Gm7708 Lynx1 Zfp251 Csf2rb Gm49490 Gm49510 ENSMUSG00000084864 Pdxp H1f0 Gm49544 Cbx6 Npcd Cbx7 Sack1f Tef Ttll12 Parvg Mirlet7c-2 Cerk ENSMUSG00000086424 Gm22818 Prpf40b
Fmnl3 ENSMUSG00000090500 Galnt6 Acvr1b Krt80 Zfp740 Rarg Mettl22 Usp7 Gm49960 ENSMUSG00000098652 Abcc1 Pkp2 Klhl22 Tango2 Septin5 B3gnt5 Dgkg Ahsg Snord2 C730014E05Rik Il1rap 4632428C04Rik ENSMUSG00000116946 Gm49736
ENSMUSG00000116793 Iqcg Rpl35a E130310I04Rik Pdia5 Gm49662 Polq Stxbp5l Gm15638 Gm22422 Cxadr Gm49604 Mir155hg Gm49704 Mrap Olig1 Mir6367 Tmem50b Gm49722 Bace2 Zdhhc14 Snx9 Dynlt1a Dynlt1b Gm49959
Mrpl18 Tcp1 ENSMUSG00000085705 Dact2 Gm34510 Rgmb Zfp53 Zfp229 Pkd1 Tsc2 Nthl1 Syngr3 Jpt2 Rhot2 Mcrip2 Nme4 Axin1 Rgs11 Ggnbp1 Bak1 Hmga1 Gm49774 ENSMUSG00000117007 Rab44 Rnf8
ENSMUSG00000098374 ENSMUSG00000117376 Zfp563 Angptl4 Kank3 Smim40 Cfb Clic1 Ly6g6c Gm16181 Mir8094 Gtf2h4 Flot1 ENSMUSG00000092265 ENSMUSG00000092317 Rnf39 ENSMUSG00000073394 Gm16172 Ttbk1 Ppp2r5d Ubr2 Ranbp3 Adgre1 Efna5 Ppp4r1
ENSMUSG00000117335 ENSMUSG00000097154 Myl12b Memo1 Crim1 ENSMUSG00000117648 Haao ENSMUSG00000117442 Srbd1 Gm18832 ENSMUSG00000117486 ENSMUSG00000117359 Fzd8 Riok3 ENSMUSG00000089529 Stard4 Cdc23 Kdm3b ENSMUSG00000091842 Gm26672 Pcdhgc3 Gm15336 Nr3c1 Dcp2 Ccdc112
Sema6a Lox Snx2 Gm4221 Marchf3 C330018D20Rik Pdgfrb Hmgxb3 Napg Cep192 4930549G23Rik ENSMUSG00000117891 Mbd2 Me2 Mapk4 Gm9925 Ska1 Mbd1 Acaa2 ENSMUSG00000088689 Gm23119 Hsbp1l1 Mbp Zfp236 Cyb5a
ENSMUSG00000089744 Ppp1ca Gm50251 Rhod Mus81 Cdc42ep2 Rasgrp2 Tmem223 Ahnak Fads2 Ms4a7 Gm5692 Ms4a6d Stx3 Psat1 Prune2 ENSMUSG00000118270 D030056L22Rik Smc5 Apba1 Vldlr Gm9895 Plgrkt A330032B11Rik Tbc1d12
Cyp2c70 Ccnj Lcor Arhgap19 Nkx2-3 Scd4 Elovl3 Wbp1l Pcgf6 Gm30381 Gm22271 Adrb1 Mir5623 Prlhr Grk5 Fam171a1 Nudt5 Cdc123 Dhtkd1 Gm37975 Vim Mrc1 Cacnb2 ENSMUSG00000075525 Msrb2
Gm38383 Traf2 Cfap77 Coq4 Trub2 Urm1 Sptan1 Ier5l Gm13427 LOC139307843 ENSMUSG00000050592 Pomt1 ENSMUSG00000086216 Lcn2 St6galnac4 St6galnac6 Ralgps1 Zbtb34 Rabgap1 Dennd1a Psmb7 ENSMUSG00000085201 Gm13504 Arhgap15 ENSMUSG00000098566
Dpp4 Stk39 Gm13614 Mettl5 ENSMUSG00000085735 Ubr3 Slc25a12 Agps Rbm45 Osbpl6 Plekha3 Ube2e3 Fnbp4 ENSMUSG00000082108 Pacsin3 ENSMUSG00000075036 Creb3l1 Prdm11 Gm13889 Ttc17 2810002D19Rik Gm13996 Nutm1 Nop10 Zfp770
Meis2 Gm36979 Bahd1 Ndufaf1 Rtf1 Tmem87a Ganc Cdan1 AV039307 Ttbk2 Gm14978 Gm22953 Mfap1b Gatm Sqor ENSMUSG00000053615 Fbn1 Dtwd1 Fam227b Mrps5 Zc3h6 Gm10762 AI847159 Gm14029 ENSMUSG00000082044
Gm22245 Acss1 E130215H24Rik 1700030C14Rik Bcl2l1 Pdrg1 Cbfa2t2 Actl10 Raly ENSMUSG00000109877 Pigu Mir695 Epb41l1 Gm14224 Tomm34 Sdc4 Pltp Zfp334 ENSMUSG00000085129 Trp53rkb Stau1 Atp9a Aurka Cstf1 Atp5f1e
Gm14305 Ppp1r3d Fam217b Cdh4 Cables2 Mir124a-3 Gmeb2 ENSMUSG00000084033 Zfhx4 Il7 Gm37647 Impa1 Mtfr1 Mir7008 ENSMUSG00000083388 Fgf2 Mgarp Maml3 Mab21l1 Aadac Sucnr1 Vmn2r3 Kpna4 Gm3513 Tdo2
Tlr2 Mnd1 Fhdc1 Gm37855 Kirrel1 Hdgf Mir3093 Gm3764 Mex3a Rab25 S100a13 S100a1 Sprr1a Them4 Selenbp2 Mir8099-1 Vps45 ENSMUSG00000097041 Nudt17 Rnf115 Polr3c Chd1l Gm43075 Gm43066 ENSMUSG00000084653
Ppm1j Ovgp1 Slc6a17 Gm12502 S1pr1 Gm9889 Gm43542 Snx7 Pde5a Fabp2 Col25a1 Ppp3ca ENSMUSG00000106439 Gm4861 H2az1 ENSMUSG00000105676 Adh5 Bmpr1b ENSMUSG00000104903 Syde2 Rpf1 ENSMUSG00000105698 ENSMUSG00000099186 ENSMUSG00000083186 Rps20
Gm24016 Nsmaf Chd7 Ccne2 Rbm12b2 Gm11844 Gm37355 Cpne3 4930480G23Rik Rragd B4galt1 Kif24 Nudt2 Fancg Tpm2 Clta Gm568 Stx17 Mexis Ptpn3 1700042G15Rik Mup21 Orm1 Orm3 Mllt3
Gm12631 Patj Usp1 Leprot Oma1 Usp24 Ttc4 Lrp8 Mob3c Faah Ptch2 Rnf220 Cited4 ENSMUSG00000089588 Mir6398 Sf3a3 Map7d1 Adprs Clspn Zfp362 Trim62 Azin2 Bsdc1 Pum1 Srsf4
Taf12 Med18 Sesn2 Gm12981 Ahdc1 Wdtc1 Pigv Mtfr1l Selenon Gm13006 ENSMUSG00000066178 Hp1bp3 Nbl1 ENSMUSG00000094359 Atp13a2 Gm13074 Pik3cd Tmem201 Gm16188 Gpr157 Thap3 Acot7 Ski Faap20 Mxra8
Mxra8os Ints11 Cptp Samd11 ENSMUSG00000111895 Fzd1 Steap4 ENSMUSG00000105068 Speer4cos Fam185a Ccdc146 Tmub1 ENSMUSG00000105858 Gm43386 Hadha Hadhb ENSMUSG00000085099 Cenpa Abhd1 Slc30a3 Gpn1 ENSMUSG00000107142 ENSMUSG00000107015 Gm10463 Fgfr3
Sh3bp2 Lrpap1 Tada2b Gm42507 Man2b2 Gm42551 Fbxl5 Gm43182 Gm42555 Arap2 Pgm2 Gm15823 Gm42565 ENSMUSG00000106978 Gm26725 ENSMUSG00000107125 ENSMUSG00000084544 Gm43795 Bend4 ENSMUSG00000097840 ENSMUSG00000106832 Sgcb Gm43799 Gm42803 Ugt2b37
Cfap299 Gm17092 Nkx6-1 Mapk10 Zfp951 Gm43302 Gbp6 Rps15a-ps5 Atp5me ENSMUSG00000118523 Dgkq Gm43094 Ung 4930515G01Rik Sppl3 Unc119b ENSMUSG00000081282 Gcn1 Rab35 1110006O24Rik ENSMUSG00000086945 Vsig10 ENSMUSG00000072688 Gm15727 Rfc5
ENSMUSG00000086075 Plbd2 Atxn2 ENSMUSG00000104872 ENSMUSG00000104719 Atp2a2 Cfap251 Hip1r Ccdc92 Zfp664 Gm43752 Bri3bp Slc15a4 Gm43474 Mir7228 Tmem270 Mlxipl ENSMUSG00000106913 Rasa4 4933404O12Rik Cops6 Trappc14 6330418K02Rik Gpc2 Stag3
Gm43720 Uncx Tmem184a Chst12 Tnrc18 Rnf216 ENSMUSG00000087647 8430423G03Rik Pds5b Casd1 Sem1 A430035B10Rik Foxp2 Mir592 Irf5 Akr1b8 Hipk2 Agk Zfp783 Igf2bp3 Gm15050 Hoxa9 Evx1 Gm24355 Fkbp14
Ccser1 ENSMUSG00000097924 Gng12 ENSMUSG00000053442 Gadd45a E230016M11Rik Gm23346 Gm44172 Gm29438 Tcf7l1 Gcfc2 Mrpl19 Mrpl53 ENSMUSG00000087578 Wbp1 Egr4 Gm7542 ENSMUSG00000101655 ENSMUSG00000093162 Gmcl1 Gm44417 Cnbp ENSMUSG00000107798 Gm44204 Plxna1
Vmn1r40 ENSMUSG00000097462 Kbtbd8 ENSMUSG00000085413 Gm33201 Gm43953 ENSMUSG00000100219 Ogg1 Gm15492 Jagn1 Vgll4 Tamm41 Cand2 Zfand4 Or13a1 Depp1 Atp6v1e1 Bid Tpi1 ENSMUSG00000101191 Borcs5 Lockd Apold1 Gm19434 Arhgdib
Pde6h Gm44013 Pyroxd1 Gm7457 C2cd5 4930579D09Rik Itpr2 Gm17216 ENSMUSG00000063171 Prkcg Pira2-ps1 U2af2 Zfp551 Zfp606 Gm26325 Zc3h4 Gm45508 Irf2bp1 Foxa3 Ppm1n A930016O22Rik Gemin7 Gm44659 Gm16184 Zfp112
Zfp607a Zfp974 Zfp36 Fbxo17 Gm44702 Fam98c ENSMUSG00000099098 Sipa1l3 Zfp27 Mir7668 Zfp74 ENSMUSG00000063623 ENSMUSG00000109467 Arhgap33 Cox6b1 Gm44662 Gm12758 ENSMUSG00000086526 Lrp3 Pdcd5 ENSMUSG00000108332 Zfp939 ENSMUSG00000046372 2310002F09Rik Shank1
ENSMUSG00000109111 Rcn3 Gm45669 Kash5 Cd37 ENSMUSG00000076036 Htatip2 Gm6226 Selenos Gm45081 Nr2f2 Slco3a1 ENSMUSG00000087896 Mrps11 Mrpl46 Mir9-3 Gm44974 Gm44851 Crtc3 Iqgap1 Zfp592 Gm44899 Rps17 Gm39043 Abhd17c
ENSMUSG00000097016 Hikeshi Usp35 Kctd21 ENSMUSG00000109002 Gm18959 Kcne3 Arhgef17 Fchsd2 ENSMUSG00000110301 Stim1 Or52f1-ps1 Trim6 ENSMUSG00000052749 ENSMUSG00000082154 Apbb1 Lmo1 Bmal1 Rras2 Xylt1 Gm45153 Knop1 Iqck Gprc5b Acsm3
Anks4b Plk1 ENSMUSG00000086942 Il21r Nupr1 Coro1a ENSMUSG00000108382 Tlcd3b Pagr1a Pagr1b Zfp771 Srcap 1700008J07Rik Zfp668 Gm44674 Gm15718 Uros Bccip Dock1 Ebf3 Ptdss2 Rassf7 Tollip Cd81 R74862
Fgf15 Arhgef18 Ctxn1 ENSMUSG00000109029 Rab20 Gm45592 Gm10060 6820431F20Rik 2610005L07Rik Thsd1 Htra4 F11 Pdlim3 Lrp2bp Stox2 Spcs3 Hpgd Aadat ENSMUSG00000109930 Mfap3l Hpf1 Lzts1 Tm6sf2 Klhl26 Pgpep1
Map1s Nr2f6 B3gnt3 Hsh2d Nwd1 ENSMUSG00000110429 Gm45449 Pkn1 Nfix Zfp791 Orc6 Vps35 Siah1a ENSMUSG00000074178 Tent4b Nod2 Chd9 Irx5 Mt4 Mt2 Gm45774 Gm15889 Arl2bp Pdp2 Rrad
Gm33023 Cbfb Cenpt Smpd3 Nqo1 Znrf1 Tmem231 Gm45747 Gm15684 Mir7687 Snai3 Tubb3 Galnt2 Map3k21 Gm10715 Gucy1a2 Mmp13 Cep126 Amotl1 Smco4 Shfl Icam4 Keap1 Kri1 Slc44a2
Gm39302 Mir199a-1 Kank2 Rgl3 Elof1 ENSMUSG00000111856 Anln Acad8 Thyn1 Igsf9b Snx19 ENSMUSG00000111109 Cdon Gm47596 Cep164 Pih1d2 Nkapd1 Gm6980 Ireb2 Nrg4 Scaper Gm7435 Snupn Ptpn9 ENSMUSG00000074284
Sin3a Cyp1a1 Tipin Dpp8 ENSMUSG00000096160 Cgnl1 Zfp280d Gm27253 Nedd4 Myo5a Col12a1 Bcl2a1a Gm17944 ENSMUSG00000111666 ENSMUSG00000102406 Clstn2 Mrps22 Abhd14b Rad54l2 Zmynd10 Traip Uba7 Apeh Amt Klhdc8b
Ccdc71 Lamb2 Plxnb1 Camp Cspg5 Nradd Als2cl Tmie Gm10030 Gm47950 Gm16295 Ctdspl Gm2415 Acvr2b Gm49427 ENSMUSG00000097820 Limd1 Gm14636 Cfp Stag2 Mospd1 Gm8522 Rab39b Gm25421 Dxz4
Tab3 Eif2s3x Gm14860 ENSMUSG00000099126 Abcb7 Cysltr1 Armcx4 B230119M05Rik Tbc1d8b Psmd10 Atg4a Ammecr1 Rtl9 Pak3 Amot Gm37329 Rgs20 ENSMUSG00000102706 Mir206 Lincmd1 B3gat2 Gm26418 Gm37591 Rab23 Gm37127
Uggt1 Vwa3b Lipt1 ENSMUSG00000041878 Fhl2 ENSMUSG00000099576 Tex30 ENSMUSG00000084817 Ankrd44 Plcl1 ENSMUSG00000087022 Maip1 Tyw5 Aox1 Wdr12 Mettl21a Gm28982 Kansl1l ENSMUSG00000099707 ENSMUSG00000094655 Wnt10a Cfap65 Obsl1 Pax3 Pid1
Itm2c Gpr55 Spata3 Nppc Gm15373 Ugt1a5 Gm36970 Rab17 Gm28382 Agxt Pdcd1 Gin1 Ppip5k2 1810006J02Rik ENSMUSG00000100457 Tfcp2l1 Ralb ENSMUSG00000101791 Nckap5 C4bp Gm29629 Sox13 Atp2b4 Gm38140 ENSMUSG00000101955
Lgr6 Lmod1 Gpr25 Gm26781 Nr5a2 Gm4258 Nek7 Lhx9 Gm37423 F13b Gm37777 Cdc73 Rgs18 Gm46246 Shcbp1l Lhx4 Abl2 Angptl1 Gm28693 ENSMUSG00000049881 Rasal2 Gm37731 Mir199a-2 Dnm3os Fmo1
Prrx1 Gorab Gm18407 ENSMUSG00000103400 Mir6347 Tmco1 Gm20711 Ddr2 Nos1ap Olfml2b Adamts4 Mir7683 Gm37010 Slamf6 ENSMUSG00000103367 Nvl ENSMUSG00000054135 Trp53bp2 ENSMUSG00000073482 Gm37069 Gm37986 4930488B22Rik Hlx Gm37272 Tgfb2
Gm29491 Tatdn3 Nsl1 Gm38161 Gm37432 Lpgat1 Gm37055 Sertad4 Gm15867 Traf3ip3 Gm37027 Zbtb2 Plagl1 Gm48843 Adgrg6 ENSMUSG00000111888 ENSMUSG00000019865 Vta1 Rpl32l Mtfr2 ENSMUSG00000090535 Eya4 Rps12 Gm23130 Epb41l2
Trmt11 Hey2 Rnf217 Zup1 Gm48045 Dse Slc60a2a Mettl24 Wasf1 Smpd2 Ppil6 Armc2 1700016J18Rik ENSMUSG00000111377 Gm48061 Gm5950 Gm35154 Hace1 ENSMUSG00000112766 Vgll2 Asf1a Sh3rf3 ENSMUSG00000055958 ENSMUSG00000091184 Tbata
Macroh2a2 Stox1 Fam13c Bicc1 Ipmk Gnaz Bcr Gm46234 Upb1 Gstt3 Gm20441 Mmp11 ENSMUSG00000085468 Gm48276 ENSMUSG00000112662 Pwp2 ENSMUSG00000112641 ENSMUSG00000084496 ENSMUSG00000055704 ENSMUSG00000112021 Mier2 Shc2 Gm47163 Madcam1 Polrmt
Palm Med16 ENSMUSG00000095023 Arid3a Onecut3 ENSMUSG00000104429 Tmprss9 ENSMUSG00000083808 Tektip1 Celf5 Ncln Tle2 Gm15917 Gm4799 Gm19989 Utp20 Elk3 Ntn4 2310039L15Rik Gm48884 Dusp6 Gm34921 Kitl Slc6a15 Tmtc2
Acss3 ENSMUSG00000112246 Rab3ip ENSMUSG00000112627 Cpm Msrb3 ENSMUSG00000086522 Gns Sros1 Gm36208 Inhbc Lrp1 Nab2 Zbtb39 Rdh9 Rdh16f2 Mmp19 ENSMUSG00000087111 Gm11944 Pik3ip1 Gm12592 Pes1 Lif Aebp1 Grb10
Gm12022 Gm22807 ENSMUSG00000082157 Fam161a Usp34 Mir6372 ENSMUSG00000032985 Pnpt1 Mtif2 Gm8098 Stc2 Sh3pxd2b Lcp2 Wwc1 Adra1b Thg1l Adam19 Or2v1 9930111J21Rik2 Ifi47 Gfpt2 Mgat4b Zfp2 Sar1b Zcchc10
Shroom1 Gm74490 Slc22a21 Gpx3 Ccdc69 Gm12249 Wnt9a Nt5m Flii Mief2 Mir5100 Adora2b Pigl Ncor1 Cenpv Gm27194 ENSMUSG00000086677 Ntn1 ENSMUSG00000072809 Alox8 Kcnab3os Chd3 Shbg Tnfsf13 Acap1
Ybx2 Gm21988 Mink1 Gm12316 ENSMUSG00000084599 Ggt6 Spns2 Ctns Mir6926 ENSMUSG00000109715 ENSMUSG00000085088 Rflnb Tlcd3a Tmigd1 Coro6 Trp53i13 Proca1 Lyrm9 Adap2os Rhbdl3 5730455P16Rik Cdk5r1 Myo1d Tmem98 Rad51d
Slfn9 Mmp28 ENSMUSG00000084666 Hnf1b Bcas3 Ypel2 ENSMUSG00000018378 Gm11496 Luc7l3 Samd14 ENSMUSG00000085578 4833417C18Rik Igf2bp1 Gm29202 ENSMUSG00000078706 Hoxb6 Hoxb5 ENSMUSG00000075589 Copz2 Mir152 Tbx21 Gm11572 Mrpl45 Fbxo47 Gm11630
Gjd3 Krtap2-4 Acly Stat5a Tmem101 G6pc3 Asb16 Gjc1 Kif18b Map3k14 ENSMUSG00000078635 Mapt Cdc27 Myl4 Cyb561 Gm9910 Ace Smurf2 ENSMUSG00000099125 Gm11656 ENSMUSG00000086733 Ttyh2 Cd300e Gm25364 Sphkos
Timp2 Cbx2 Baiap2 Gm11767 0610009L18Rik Myadml2 Myadml2os ENSMUSG00000053613 Cenpx Lrrc45 Dcxr Dnmt3a Adcy3 Ncoa1 5033421B08Rik Sdc1 ENSMUSG00000096940 Gm47391 1700022H16Rik Smc6 Gen1 Rpl21-ps2 E2f6 Id2 Gm31508
Pxdn Gm25408 Lamb1 Gm29541 Prkar2b Gm18726 Gm24922 Twist1 Tspan13 Gm15901 Ap4s1 Dtd2 Baz1a Gm20403 ENSMUSG00000020992 Gm6316 Gm48695 Dhrs7l Six1 D830013O20Rik Ppp2r5e Pigh Gm47766 Gm30025 Acot1
Acot4 ENSMUSG00000113475 Abcd4 Tmed8 Samd15 Gm48873 Eif1ad4 Dio2 Gm26512 ENSMUSG00000086689 Gm26839 Gm47196 Tdp1 Ttc7b Fbln5 Itpk1 Gm16596 Mir345 ENSMUSG00000098709 Gm27528 Mta1 Ighv1-47 Ighv8-6 ENSMUSG00000106420 Cdca7l
Akr1c19 ENSMUSG00000097009 Edaradd Gpr137b-ps A530046M15Rik H1f5 Gm11333 H4c4 H1f4 ENSMUSG00000104997 H2bc3 H4c2 ENSMUSG00000075029 Carmil1 Cmah ENSMUSG00000084788 Mrs2 ENSMUSG00000085620 Nqo2 Bphl ENSMUSG00000114708 Gm47730 Gm47732 Gm40916 ENSMUSG00000114585
ENSMUSG00000100071 Gm34084 Gmpr Rnf144b Phf2 ENSMUSG00000086889 Cks2 Ror2 Gm16578 Gm48623 ENSMUSG00000080454 Prr7 Fam193b 1700066J03Rik Gkap1 ENSMUSG00000096212 ENSMUSG00000113626 Gm3325 Gm49359 Zfp934 Gm5141 Gm47123 Gm49230 Irx2 ENSMUSG00000093587
Trip13 Brd9 Gm46430 Pcsk1 Nr2f1 Cox7c Acot12 4833422C13Rik Msh3 Dhfr ENSMUSG00000093106 Gm47216 Gm48881 Arhgef28 Map1b Gm26559 Serf1 ENSMUSG00000097022 Gm29502 ENSMUSG00000114775 Mier3 ENSMUSG00000114656 Nnt ENSMUSG00000116207 Paip1
Abhd6 Zswim8 Camk2g Gm30108 Plau Gm23502 Dlg5 Zmiz1 Wnt5a ENSMUSG00000097002 Timm23 Parg Gm49024 4933425B07Rik Gm49319 ENSMUSG00000021846 Gm49120 Tlr11 Ttc5 Slc39a2 Sall2 Traj5 Mmp14 Cdh24 Gm17606
1700123O20Rik Cebpe Slc7a8 ENSMUSG00000072492 Zfhx2 Nfatc4 Zmym5 Fgf9 Phf11b Phf11d Amer2 Hmbox1 Ints9 Zfp395 Pbk ENSMUSG00000114697 Pdlim2 Reep4 ENSMUSG00000089733 Gm49200 4930431P22Rik ENSMUSG00000093684 Klf12 ENSMUSG00000053821 4930432J09Rik
9330188P03Rik Mir17hg Gpc6 Cldn10 Ggact 4930594M22Rik Card6 Rpl37 Prkaa1 Ptger4 Dab2 Lifr Cdh18 Gm38341 Gm32618 Gm49091 Matn2 Rida Pop1 Osr2 Spag1 Ankrd46 Baalc Fzd6 ENSMUSG00000097875
Zfpm2 Sybu Gm9920 Mtss1 Lratd2 ENSMUSG00000099295 Ccn4 ENSMUSG00000116289 Trappc9 ENSMUSG00000115693 Ly6g2 Mafa Pycr3 ENSMUSG00000115946 Sharpin Maf1 Lrrc24 Cacng2 ENSMUSG00000092375 Csf2rb2 Gm26329 Cimip4 Gm49481 ENSMUSG00000115854 Kctd17
Il2rb Nol12 ENSMUSG00000116287 Eif3l Nptxr Rps19bp1 Gm23220 Sgsm3 Slc25a17 Gm17597 Polr3h Cyp2d40 Gm20324 ENSMUSG00000075511 ENSMUSG00000116041 Prr5 Fbln1 Gramd4 Brd1 Mapk12 Sbf1 Lrrk2 4833422M21Rik Slc38a4 Gm49442
C1ql4 Gm36026 Igfbp6 Hoxc6 Hoxc5 Mir615 Gm10830 ENSMUSG00000101356 Zfp597 Tfap4 Sec14l5 Atf7ip2 Dexi Nde1 Snai2 Spidr Ccdc74a ENSMUSG00000116777 Gm20615 Chrd Igf2bp2 Gm31583 Xxylt1 Gm536 Adprh
Phldb2 Plcxd2 Dzip3 ENSMUSG00000116999 Abi3bp Tmem45a Gm15839 Mir155 App Adamts5 ENSMUSG00000116993 Cfap298 ENSMUSG00000116607 Ifnar2 Dnajc28 Mrps6 Slc5a3 Gm49711 Cbr3 Ripply3 Tmprss2 Arid1b Plg Lnpep Zfp947
Zfp13 Tnfrsf12a ENSMUSG00000117488 Dnase1l2 Nme3 Gm20468 Itpr3 ENSMUSG00000085846 Tead3 Gm49864 ENSMUSG00000067575 ENSMUSG00000097305 Cyp4f15 Zfp952 Marchf2 B3galt4 Gm50336 Tnxb Vars1 Aif1 H2-Q5 ENSMUSG00000093921 ENSMUSG00000086867 4833427F10Rik Ier3
Ppp1r18 Rpp21 Zfp57 Ptchd4 Gm17080 Ptk7 Pex39 Usp49 Treml4 Daam2 Kif6 Rftn1 Plin5 Mir6977 Rfx2 Tmem232 Txndc2 Mtcl1 Gm49937 Arhgap28 ENSMUSG00000117069 Dlgap1 Rmdn2 Cyp1b1 Hnrnpll
Sos1 Gm19689 Pkdcc 2010106C02Rik Socs5 Gm30794 Gm1976 Svil Wac ENSMUSG00000117505 Greb1l ENSMUSG00000117536 Zfp521 Kctd1 Aqp4 Ttr Gm16090 Mep1b Zfp397 Zscan30 Zfp24 Galnt1 Fhod3 ENSMUSG00000054745 Mir6361
Epb41l4a Ctnna1 Dnajc18 Wdr55 3222401L13Rik ENSMUSG00000103081 Gm29994 Hdac3 Rell2 Gm49972 Sncaip Ppic Lmnb1 Slc12a2 Iigp1 ENSMUSG00000118017 ENSMUSG00000118101 Lman1 Prelid3a Mc5r Rab27b ENSMUSG00000118004 Setbp1 Rbfa Galr1
Socs6 Cpt1a Lrp5 Unc93b1 ENSMUSG00000024869 Gm16312 Nudt8 4833408A19Rik Tbc1d10c 2010003K11Rik Ccs Ccdc87 Peli3 B4gat1 Gm50388 Pacs1 Cfl1 Ehbp1l1 Gm16538 Tigd3 Znhit2 Tm7sf2 Batf2 Cdc42bpg Map4k2
Plcb3 Macrod1 Zfta Gm50321 Gm50343 Syt7 Lrrc10b Ms4a12 Ms4a6c Mpeg1 Gm47242 Gnaq Rorb Ptar1 Glis3 Ak3 Mir101b ENSMUSG00000117964 Asah2 ENSMUSG00000118168 Ifit3b Ankrd1 Myof Rbp4 ENSMUSG00000114796
Gm27042 Gm16541 ENSMUSG00000092871 4933403J19Rik Cuedc2 Gm50339 ENSMUSG00000097636 ENSMUSG00000053117 ENSMUSG00000043623 Fam204a Nanos1 ENSMUSG00000087355 Proser2 A230108P19Rik Gm13391 Gata3 Il2ra ENSMUSG00000080801 Rsu1 Gm13270 Trdmt1 Skida1 Pdss1 ENSMUSG00000069136 Hnmt
Ehmt1 Fut7 Phpt1 Fcna Med22 Rpl7a Gm23969 Mymk Vav2 Rxra Mrps2 Spout1 Phyhd1 Cstad Ncs1 Aif1l Plpp7 Prrc2b Mir3154 Mir199b Bbln Gm37169 Sh2d3c Tor2a ENSMUSG00000085397
Gm13537 Mvb12b Rabepk Ggta1 Dab2ip Lhx6 ENSMUSG00000081496 ENSMUSG00000087187 Nek6 ENSMUSG00000082508 Lypd6 Rnd3 Fmnl2 Galnt13 ENSMUSG00000084938 4930555B11Rik Tanc1 Pla2r1 Psmd14 Fign Ttc21b Spc25 Tlk1 Gm13632 Dync1i2
